Organism: Mus musculus
Source: miEAA, miRWalk Pathways mature

microRNAs (2):
mmu-miR-340-5p mmu-miR-9-5p

microRNA set: WP460 Blood Clotting Cascade
